UCCCUUU
Mus musculus, miEAA, miRBase Seed family mature

microRNAs (3):
- mmu-miR-211-5p
- mmu-miR-7670-3p
- mmu-miR-204-5p
